Transcription factor: ZNF181 (zinc finger protein 181)
Species: Homo sapiens
Database: ChEA3 tissue library, osteoblast
Content: genes co-expressed with the factor in samples of this tissue

Co-expressed genes (300):
ZNF615 TMEM106B TBCEL ARHGAP5 CAPN7 JMY RNF13 SEPSECS TRAM1 ZMAT3 RNF103 DCAF10 ZNF197 ZNF529 CARF FAM8A1 ZNF84 CATSPERE TRIM4 BMPR1A DCAF17 CCPG1 GABPA PPM1A DPY19L4
ZNF570 RCOR3 TTBK2 UBN2 SESTD1 RALGAPA1 TRAPPC11 IFT80 DCUN1D1 SLC30A4 SERAC1 TMEM184C ZNF624 MIA3 ZNF33A ZFYVE16 CLIP4 EPS15 ZFP90 TOR1AIP1 PLEKHM3 GAB1 SH3YL1 ZMYM5 USP25
FAM13B FBN1 SPAST RCBTB2 SENP6 ULK2 SESN3 DOP1A SEL1L WDR11 KIAA0232 INPP4A FAT4 ZKSCAN8 ZNF420 RNF170 ZNF566 ZKSCAN1 TANK SNRK FAM135A PTPRG HEATR5A HECTD2 TRIM13
CGGBP1 ATF2 ZNF322 GALNT1 SLC38A2 MPDZ ZNF10 IL1RAP TP53INP1 RALGAPB KCNT2 XPOT GOLM2 LATS1 ZNF329 SCAF11 DNAJB14 WASL AHR NAA30 MMAA PEAK1 TCEA1 UBTD2 ZNF623
BCLAF3 VPS13B POLI PRKAR1A CDC42BPA TMEM168 MKLN1 CMTR2 TTC14 FEM1B NAPEPLD PSEN1 RRAGB PGAP1 PCMTD1 ZNF621 PLXDC2 SLC35A5 FBXO3 C6orf89 RB1CC1 KIDINS220 ZNF224 TBC1D12 DBT
NCKAP1 BRD10 ECM2 UBR2 BIVM GPBP1L1 ZNF354C DPP8 PTPN4 SGMS1 LMBRD1 ZNF12 ZBTB10 HMCN1 FGF14 AHCYL2 CLCC1 FBXL17 SNX13 HCFC2 ODR4 FRS2 FSTL1 ZNF436 ZNF248
PHKB NEK1 ATAD1 ZNF510 NHLRC2 VPS36 ARHGEF12 GSK3B ZNF260 ZRANB1 OXR1 ZNF655 ZNF234 KRIT1 RAB33B SOS2 ATP11B RNF19A ZBTB37 LRRC37A16P ZNF780B ZNF225 ANK2 RNF217 SMAD4
SOS1 PIGK SERINC1 KBTBD7 IARS1 GTF2I SIKE1 DDR2 KLHDC1 RAB30 CYP2U1 BBS12 LEPR PEX1 SLC35A1 DAPK1 RNF139 SPPL2A ZNF25 PLSCR4 NEO1 PLEKHA1 RHOT1 HYCC2 ZNF235
N4BP2L2 SLC30A1 PIKFYVE ZNF81 PCDHB13 LPGAT1 ELK4 CLDN18 ZNF287 RIMOC1 ZFP14 CYP1B1 MYLK4 LEPROT ADD3 ZNF75D NAALADL2 ARHGAP21 VPS50 EFCAB7 ZBTB11 TM9SF2 ESYT2 ZNF638 ZFP28
TRAPPC8 PTPRK ZMYND11 ZFYVE9 TMCC1 PCDHB14 MON2 SPIN3 TBC1D5 ATOSA ZNF112 ZNF737 ACAP2 STX7 LPAR6 ZBTB1 ELF2 FYRD1 RP11-295P9.13 RBMS1 ZNF302 SLC66A3 FOXC1 TNKS2 RNPC3
HGSNAT OR2C3 ETAA1 ZNF708 DMGDH RNF146 VPS13A CASD1 ATF6 ZC3H12B NF1 COG3 AFTPH LCA5 FGF7 CTD-2623N2.3 ZNF549 PCDHGA10 ETNK1 PIEZO2 VPS54 XRN1 CPLANE1 BRAF TDRD6
SLC23A2 NSD3 TOGARAM1 ZNF91 UBXN2B DAAM1 ZYG11B PREPL ZKSCAN7 FCHO2 SHPRH FBXO25 GTF2IRD2B UBXN4 ZDHHC17 B3GALNT2 EYA4 LRRC49 ARB2A DYM SAV1 PLEKHA8 RBM39 DNAJC10 ZNF418
